axon arborization
Rattus norvegicus, Gene Ontology annotations

The process in which the terminal anatomical structures of an axon are generated and organized into branches of specialised projections, or boutons. An axon is the long process of a neuron that conducts nerve impulses, usually away from the cell body to the terminal branches.

Identifier: GO:0140060
Parent terms: is a axonogenesis; is a neuron projection arborization
Aspect: biological process
Evidence codes: ISO sequence orthology

Genes annotated directly (1):
- Ssna1 (SS nuclear autoantigen 1): involved in, ISO
